Organism: Drosophila melanogaster
Source: FlyBase phenotype annotations (phenotypic class, or the anatomical structure affected)

Genes whose perturbation gives this phenotype (20):
- tsh (teashirt): tsh<NG1>
- BubR1 (Bub1-related kinase): BubR1<k03113> PMID:10402457; BubR1<k06109> PMID:10402457; BubR1<unspecified> PMID:9914369
- msps (mini spindles): msps<P> PMID:10477755
- cmet (CENP-meta): cmet<Δ> (germline clone) PMID:10893249; cmet<1x1> (germline clone) PMID:10893249
- rod (rough deal): rod<X-2>; rod<X-3>; rod<X-5> PMID:11590237; 2 more
- pita (pita): pita<02121> PMID:16369566; pita<08859> PMID:16369566; pita<k14408> PMID:16369566
- robl (roadblock): robl<Z> PMID:10402468
- ncd (non-claret disjunctional): ncd<1> PMID:1522143
- Cenp-C (Centromeric protein-C): Cenp-C<prl41> PMID:16140985
- ida (imaginal discs arrested): ida<Δ107> PMID:11870214
- CycB (Cyclin B): CycB<S.hs> PMID:11369230
- larp (La related protein): larp<1>
- MBD-like (Methyl-CpG binding domain protein-like): MBD-like<EY04582> PMID:15537686
- Wee1 (Wee1 kinase): Wee1<ES1> (embryonic cycle 12, maternal effect) PMID:15589158
- Myb (Myb oncogene-like): Myb<MH107> PMID:12032301
- ff3 (ff3): ff3<ff3> PMID:12942778
- Dp1 (Dodeca-satellite-binding protein 1): Dp1<15.1> (embryonic stage, maternal effect) PMID:15380062
- tws (twins): tws<S061805> PMID:12953067; tws<v158> PMID:14582390
- Zw10 (Zeste-white 10): Zw10<16> PMID:11590237
- east (enhanced adult sensory threshold): east<hop-1> (embryonic stage, maternal effect) PMID:12665554

Phenotype: mitotic anaphase
